Organism: Danio rerio
Source: Gene Ontology annotations
Aspect: molecular function
Evidence codes: IBA biological aspect of ancestor

Genes annotated directly (1):
- cap2: enables, IBA

GO term: adenylate cyclase binding
Binding to an adenylate cyclase.
Identifier: GO:0008179
Synonyms: adenylyl cyclase binding
Parent terms: is a enzyme binding
